Organism: Homo sapiens
Source: CellMarker 2.0
Tissue: Gall bladder
Condition: normal

Marker genes (2):
- CD14 (CD14 molecule): experiment (PMID 35075805)
- CD163 (CD163 molecule): experiment (PMID 35075805)

Cell type: Myeloid cell, Gall bladder
Cell Ontology: CL:0000763
Papers: Patient-derived organoids for personalized gallbladder cancer modelling and drug screening. Clinical and translational medicine 2022 (PMID 35075805)
